# Stalk cell, Skin

Organism: Mus musculus
Source: CellMarker 2.0
Tissue: Skin
Condition: normal

Marker genes (1):
- Vdr (vitamin D (1,25-dihydroxyvitamin D3) receptor): experiment (PMID 34108685)

Papers: Tracing the origin of hair follicle stem cells. Nature 2021 (PMID 34108685)
